RGS7 (Homo sapiens): relations recorded in MSigDB transcription factor motif sets

RGS7 has its expression controlled by ESR1; ESRRA; MAZ; REPIN1; SF1; TCF12; TCF3; TFAP4; TFDP1; ZBTB14.